Gene list: sec8
Species: Homo sapiens
Database: Harmonizome dataset GeneRIF Biological Term Annotations
Set type: biological term
Association: gene-biological term associations from literature-supported statements describing functions of genes
Measurement: association by literature curation

Genes (10):
CDC42, CPLANE1, EVC2, EXOC1, EXOC4, IQGAP1, MAP2K4, MAPK14, RHOA, SPAG9
